# pharyngeal motor neuron

Organism: Caenorhabditis elegans
Source: WormBase anatomy annotations
Further genes annotated only to more specific terms: 1011

Genes expressed here (4):
- mgl-1 (G-protein coupled receptors family 3 profile domain-containing protein;putative metabotropic glutamate receptor mgl-1): WBPaper00046658
- nhr-50 (Nuclear receptor domain-containing protein): WBPaper00003754
- nhr-84 (Nuclear Hormone Receptor family): WBPaper00003754
- phip-1 (Sex-regulated protein janus-B): WBPaper00005634

Identifier: WBbt:0003677
Parent terms: is a motor neuron; is a pharyngeal neuron
Child terms with annotated genes: M2 neuron (513); M3 neuron (257); M5 neuron (266); M4 neuron (245); M1 neuron (281)
